# neuron spine

Organism: Homo sapiens
Source: miEAA, miRPathDB GO Cellular component mature

microRNAs (4):
hsa-miR-10a-5p, hsa-miR-185-5p, hsa-miR-6124, hsa-miR-6825-5p
